# transmembrane transporter binding

Organism: Sus scrofa
Source: Gene Ontology annotations
Aspect: molecular function
Evidence codes: IBA biological aspect of ancestor; IEA electronic annotation; IPI physical interaction

Binding to a transmembrane transporter, a protein or protein complex that enables the transfer of a substance, usually a specific substance or a group of related substances, from one side of a membrane to the other.

Genes annotated directly (2):
- CBARP (CACN subunit beta associated regulatory protein): enables, IEA; IBA
- FXYD1 (FXYD domain containing ion transport regulator 1): enables, IPI with ATP1A1 (occurs in heart; occurs in sarcolemma) PMID:15563542

Genes annotated directly: enables, IBA; IEA (14):
- CAV3 (caveolin 3)
- GOPC (golgi associated PDZ and coiled-coil motif containing)
- HERPUD1 (homocysteine inducible ER protein with ubiquitin like domain 1)
- KCNE2 (potassium voltage-gated channel subfamily E regulatory subunit 2)
- KCNE4 (potassium voltage-gated channel subfamily E regulatory subunit 4)
- KCNE5 (potassium voltage-gated channel subfamily E regulatory subunit 5)
- LRRC26 (leucine rich repeat containing 26)
- LRRC38 (leucine rich repeat containing 38)
- LRRC52 (leucine rich repeat containing 52)
- LRRC55 (leucine rich repeat containing 55)
- PIRT (phosphoinositide interacting regulator of transient receptor potential channels)
- RANGRF (RAN guanine nucleotide release factor)
- RNF207 (ring finger protein 207)
- SCN3B (sodium voltage-gated channel beta subunit 3)

Genes annotated directly: enables, IEA (54):
- ABCC8 (ATP binding cassette subfamily C member 8)
- ACTN3 (actinin alpha 3)
- AKAP6 (A-kinase anchoring protein 6)
- AKAP9 (A-kinase anchoring protein 9)
- ANK2 (ankyrin 2)
- ATP1A1 (ATPase Na+/K+ transporting subunit alpha 1)
- ATP2A2 (ATPase sarcoplasmic/endoplasmic reticulum Ca2+ transporting 2)
- BAG2 (BAG cochaperone 2)
- CABP4 (calcium binding protein 4)
- CDK5RAP1 (CDK5 regulatory subunit associated protein 1)
- CHERP (calcium homeostasis endoplasmic reticulum protein)
- CTNNB1 (catenin beta 1)
- DIAPH1 (diaphanous related formin 1)
- DPP10 (dipeptidyl peptidase like 10)
- FKBP1B (FKBP prolyl isomerase 1B)
- FMR1 (Fragile X messenger ribonucleoprotein 1)
- FYN (FYN proto-oncogene, Src family tyrosine kinase)
- GRINA (glutamate ionotropic receptor NMDA type subunit associated protein 1)
- HRC (histidine rich calcium binding protein)
- HTT (huntingtin)
- ID2 (inhibitor of DNA binding 2)
- ITPR2 (inositol 1,4,5-trisphosphate receptor type 2)
- KCNB1 (potassium voltage-gated channel subfamily B member 1)
- KCNC1 (potassium voltage-gated channel subfamily C member 1)
- KCNG4 (potassium voltage-gated channel modifier subfamily G member 4)
- KCNJ11 (potassium inwardly rectifying channel subfamily J member 11)
- KCNQ1 (potassium voltage-gated channel subfamily Q member 1)
- LRRK2 (leucine rich repeat kinase 2)
- MPP2 (MAGUK p55 scaffold protein 2)
- MTOR (mechanistic target of rapamycin kinase)
- NEDD4 (NEDD4 E3 ubiquitin protein ligase)
- NEDD4L (NEDD4 like E3 ubiquitin protein ligase)
- NEGR1 (neuronal growth regulator 1)
- PACS1 (phosphofurin acidic cluster sorting protein 1)
- PGK1 (phosphoglycerate kinase 1)
- PKD1 (polycystin 1, transient receptor potential channel interacting)
- PKD2L1 (polycystin 2 like 1, transient receptor potential cation channel)
- PLN (phospholamban)
- RIMS3 (regulating synaptic membrane exocytosis 3)
- RIMS4 (regulating synaptic membrane exocytosis 4)
- SCN10A (sodium voltage-gated channel alpha subunit 10)
- SCN7A (sodium voltage-gated channel alpha subunit 7)
- SMIM26
- SMIM43 (small integral membrane protein 43)
- SRC (SRC proto-oncogene, non-receptor tyrosine kinase)
- TF (transferrin)
- TMEM74 (transmembrane protein 74)
- TSPAN18 (tetraspanin 18)
- TSPO (translocator protein)
- USP10 (ubiquitin specific peptidase 10)
- WNK3 (WNK lysine deficient protein kinase 3)
- YES1 (YES proto-oncogene 1, Src family tyrosine kinase)
- YWHAH (tyrosine 3-monooxygenase/tryptophan 5-monooxygenase activation protein eta)
- YWHAZ (tyrosine 3-monooxygenase/tryptophan 5-monooxygenase activation protein zeta)

Genes annotated directly: enables, IBA (14):
- ANK1 (ankyrin 1)
- CAV1 (caveolin 1)
- FHL1 (four and a half LIM domains 1)
- KCNAB1 (potassium voltage-gated channel subfamily A regulatory beta subunit 1)
- KCNAB3 (potassium voltage-gated channel subfamily A regulatory beta subunit 3)
- KCNE1 (potassium voltage-gated channel subfamily E regulatory subunit 1)
- KCNIP1 (potassium voltage-gated channel interacting protein 1)
- LOC110257570
- LRRC3 (leucine rich repeat containing 3)
- LRRC3C (leucine rich repeat containing 3C)
- S100A10 (S100 calcium binding protein A10)
- SCN1B (sodium voltage-gated channel beta subunit 1)
- SCN4B (sodium voltage-gated channel beta subunit 4)
- TCAF1 (TRPM8 channel associated factor 1)

Identifier: GO:0044325
Parent terms: is a protein binding
